Organism: Mus musculus
Source: Enrichr library MGI Mammalian Phenotype Level 4 2024
Set type: genes associated with a phenotype
Resource: http://www.informatics.jax.org/

Genes (25):
Acvrl1, Asah1, Atxn1, Bbs1, Bex3, Cetn2, Cfap206, Cilk1, Clip2, Cwh43, Dhcr7, Dnai1, Dscam, Fuz, Gmnc, Llgl1, Marcks, Myh10, Pik3r2, Rpgrip1l, Sptan1, Stra6, TP53BP2, Ulk4, Zmynd10

Set: Dilated Brain Ventricle MP:0012676
